GO term: amyloplast organization
Species: Arabidopsis thaliana
Database: Gene Ontology annotations
Description: A process that is carried out at the cellular level which results in the assembly, arrangement of constituent parts, or disassembly of an amyloplast. An amyloplast is a plastid whose main function is to synthesize and store starch.
Identifier: GO:0009660
Synonyms: amyloplast organisation
Parent terms: is a plastid organization
Aspect: biological process
Evidence codes: IMP mutant phenotype

Genes annotated directly (4):
- AT2G36810 (ARM repeat superfamily protein): involved in, IMP PMID:24486761
- GRV2 (DNAJ heat shock N-terminal domain-containing protein): acts upstream of or within, IMP PMID:15466218
- SGR2 (shoot gravitropism 2 (SGR2)): acts upstream of or within, IMP PMID:11826298
- VAM3 (Syntaxin/t-SNARE family protein): acts upstream of or within, IMP PMID:12815100
